Gastric cancer network 1(Homo sapiens)
Homo sapiens, Harmonizome dataset WikiPathways Pathways

Link: http://www.wikipathways.org/instance/WP2361_r84551
Set type: pathway

Genes (43):
- ACTL6A (actin like 6A)
- APC (APC regulator of Wnt signaling pathway)
- AURKA (aurora kinase A)
- CASTOR3P (CASTOR family member 3, pseudogene)
- CCNA1 (cyclin A1)
- CENPF (centromere protein F)
- CEP192 (centrosomal protein 192)
- E2F7 (E2F transcription factor 7)
- ECT2 (epithelial cell transforming 2)
- ESM1 (endothelial cell specific molecule 1)
- GATD3 (glutamine amidotransferase class 1 domain containing 3)
- H3-3A (H3.3 histone A)
- H3-3B (H3.3 histone B)
- H4C1 (H4 clustered histone 1)
- H4C11 (H4 clustered histone 11)
- H4C12 (H4 clustered histone 12)
- H4C13 (H4 clustered histone 13)
- H4C14 (H4 clustered histone 14)
- H4C15 (H4 clustered histone 15)
- H4C16 (H4 histone 16)
- H4C2 (H4 clustered histone 2)
- H4C3 (H4 clustered histone 3)
- H4C4 (H4 clustered histone 4)
- H4C5 (H4 clustered histone 5)
- H4C6 (H4 clustered histone 6)
- H4C8 (H4 clustered histone 8)
- H4C9 (H4 clustered histone 9)
- INO80D (INO80 complex subunit D)
- KIF15 (kinesin family member 15)
- KIF20B (kinesin family member 20B)
- LIN9 (lin-9 DREAM MuvB core complex component)
- MCM4 (minichromosome maintenance complex component 4)
- MIR4738 (microRNA 4738)
- MYBL2 (MYB proto-oncogene like 2)
- NOTCH1 (notch receptor 1)
- NUP107 (nucleoporin 107)
- RNF216 (ring finger protein 216)
- RUVBL1 (RuvB like AAA ATPase 1)
- S100P (S100 calcium binding protein P)
- SMOC2 (SPARC related modular calcium binding 2)
- TOP2A (DNA topoisomerase II alpha)
- TPX2 (TPX2 microtubule nucleation factor)
- UBE2C (ubiquitin conjugating enzyme E2 C)
